# calcium-mediated signaling

Organism: Mus musculus
Source: Gene Ontology annotations
Aspect: biological process
Evidence codes: IBA biological aspect of ancestor; IDA direct assay; IEA electronic annotation; IGI genetic interaction; IMP mutant phenotype; ISO sequence orthology; ISS sequence or structural similarity; NAS non-traceable author statement

Any intracellular signal transduction in which the signal is passed on within the cell via calcium ions.

Genes annotated directly (36):
- Alms1 (ALMS1, centrosome and basal body associated): acts upstream of or within, IMP (occurs in epithelial cell; occurs in collecting duct) PMID:17206865
- Arpp21 (cyclic AMP-regulated phosphoprotein, 21): acts upstream of or within, IDA PMID:38467629
- Atp1a3 (ATPase, Na+/K+ transporting, alpha 3 polypeptide): acts upstream of or within, IMP PMID:22025725
- Avpr1a (arginine vasopressin receptor 1A): involved in, ISO; IEA
- Bhlha15 (basic helix-loop-helix family, member a15): acts upstream of or within, IMP (occurs in acinar cell) PMID:15665001
- C3ar1 (complement component 3a receptor 1): acts upstream of or within positive effect, ISO
- Cabyr (calcium binding tyrosine phosphorylation regulated): involved in, NAS PMID:20731842
- Ccl3 (C-C motif chemokine ligand 3): involved in, ISS
- Ccr5 (C-C motif chemokine receptor 5): involved in, IBA; IEA; ISO
- Ccr6 (C-C motif chemokine receptor 6): involved in, ISS; IBA; IEA; ISO
- Chrm3 (cholinergic receptor, muscarinic 3, cardiac): acts upstream of or within, ISO
- Cxcr3 (C-X-C motif chemokine receptor 3): involved in, IBA; ISO; IEA
- Cxcr4 (C-X-C motif chemokine receptor 4): acts upstream of or within, ISO PMID:19064997 | involved in, IBA
- Defb1 (defensin beta 1): involved in, ISS; ISO
- Eif2ak3 (eukaryotic translation initiation factor 2 alpha kinase 3): acts upstream of or within, IMP PMID:16352659
- Fkbp1b (FK506 binding protein 1b): involved in, IMP (occurs in cardiac muscle cell) PMID:22087651; IEA; ISO
- Gna15 (guanine nucleotide binding protein, alpha 15): acts upstream of or within positive effect, IDA PMID:10571060; ISO
- Gprc6a (G protein-coupled receptor, family C, group 6, member A): acts upstream of or within, IDA PMID:16199532
- Homer2 (homer scaffolding protein 2): acts upstream of or within, IMP (occurs in pancreatic acinar cell; occurs in pancreatic acinus) PMID:12860966
- Ksr2 (kinase suppressor of ras 2): acts upstream of or within, IGI with Ppp3ca PMID:19560418 | involved in, IBA
- Lat2 (linker for activation of T cells family, member 2): involved in, ISS; IBA; IEA; ISO
- Ncald (neurocalcin delta): acts upstream of or within, IMP (occurs in adrenal gland) PMID:23088492 | involved in, IBA
- Oprl1 (opioid receptor-like 1): acts upstream of or within positive effect, ISO
- Pomc (pro-opiomelanocortin-alpha): acts upstream of or within, IMP (occurs in hypothalamus; occurs in neuron) PMID:25096581
- Ppp1r9a (protein phosphatase 1, regulatory subunit 9A): acts upstream of or within, IMP (occurs in parotid duct) PMID:17464283
- Ppp1r9b (protein phosphatase 1, regulatory subunit 9B): acts upstream of or within, IMP (occurs in parotid duct) PMID:17464283 | involved in, IBA
- Ppp3ca (protein phosphatase 3, catalytic subunit, alpha isoform): acts upstream of or within, IGI with Ksr2 PMID:19560418
- Ptgdr2 (prostaglandin D2 receptor 2): acts upstream of or within, IDA PMID:12878180 | involved in, IEA; ISO
- Rcan1 (regulator of calcineurin 1): involved in, IEA; IBA
- Rcan2 (regulator of calcineurin 2): involved in, IEA; IBA
- Rcan3 (regulator of calcineurin 3): involved in, IEA; IBA
- Ryr2 (ryanodine receptor 2, cardiac): involved in, IMP PMID:9628868; IEA; ISO
- Sgcd (sarcoglycan, delta (dystrophin-associated glycoprotein)): acts upstream of or within, IMP PMID:19931597
- Tff2 (trefoil factor 2 (spasmolytic protein 1)): acts upstream of or within, IDA PMID:19064997
- Tnfsf11 (tumor necrosis factor (ligand) superfamily, member 11): involved in, IDA PMID:24039232
- Tpcn2 (two pore segment channel 2): involved in, IMP PMID:25144390; IBA; IEA; ISO

Genes annotated directly: involved in, ISS; IEA; ISO (5):
Ccl20, Ednrb, Htr2b, Lat, Mcu

Genes annotated directly: involved in, IBA (20):
Ccr7, Ackr2, Ccr1, Cxcr6, Ccr2, Cxcr1, Xcr1, Samd14, Ccrl2, Cxcr5, Ccr3, Ackr3, Ackr4, Ccr9, Ccr8, Ccr1l1, Cx3cr1, Ccr10, Cxcr2, Ccr4

Genes annotated directly: involved in, ISO (14):
Agtr1a Nmur1 Kiss1r Tox3 Grm1 P2ry12 Tnf App Agtr1b Treml1 Fpr2 Plcg1 Cacna1d Drd1

Genes annotated directly: involved in, IEA (29):
Asic3 Bnip1 Gria1 Gria2 Gria3 Grik1 Grik2 Grik3 Grin1 Grin2a Grin2b Grin2d Itpr1 Itpr2 Itpr3 Mcoln1 Mcoln2 Mcoln3 P2rx1 P2rx4 Pdpk1 Pkd2 Ryr1 Ryr3 Tpcn1
Trpa1 Trpm2 Trpm8 Trpv1

Genes annotated directly: involved in, IEA; ISO (5):
- Plcg2 (phospholipase C, gamma 2)
- Sphk1 (sphingosine kinase 1)
- Trpm4 (transient receptor potential cation channel, subfamily M, member 4)
- Edn1 (endothelin 1)
- Lrrk2 (leucine-rich repeat kinase 2)

Complexes and other annotated entities (1):
- Ryanodine 1 complex: involved in, IEA

Further genes annotated to more specific terms (52):
- Ppp3cb (protein phosphatase 3, catalytic subunit, beta isoform)
- Ppp3r2 (protein phosphatase 3, regulatory subunit B, alpha isoform (calcineurin B, type II))
- Zmpste24 (zinc metallopeptidase, STE24)
- Tnni3 (troponin I, cardiac 3)
- Hdac4 (histone deacetylase 4)
- Pln (phospholamban)
- Rem1 (rad and gem related GTP binding protein 1)
- Casq1 (calsequestrin 1)
- Nfatc4 (nuclear factor of activated T cells, cytoplasmic, calcineurin dependent 4)
- Casq2 (calsequestrin 2)
- Gsto1 (glutathione S-transferase omega 1)
- Fkbp1a (FK506 binding protein 1a)
- Irgm2 (immunity-related GTPase family M member 2)
- Calm3 (calmodulin 3)
- Orai1 (ORAI calcium release-activated calcium modulator 1)
- Adgrb2 (adhesion G protein-coupled receptor B2)
- Cyp19a1 (cytochrome P450, family 19, subfamily a, polypeptide 1)
- Nfat5 (nuclear factor of activated T cells 5)
- Nr5a1 (nuclear receptor subfamily 5, group A, member 1)
- Igtp (interferon gamma induced GTPase)
- Tprg1l (transformation related protein 63 regulated 1 like)
- Gstm7 (glutathione S-transferase, mu 7)
- Calm1 (calmodulin 1)
- Ppp3r1 (protein phosphatase 3, regulatory subunit B, alpha isoform (calcineurin B, type I))
- Kcnj11 (potassium inwardly rectifying channel, subfamily J, member 11)
- Prkaa1 (protein kinase, AMP-activated, alpha 1 catalytic subunit)
- Kcnj8 (potassium inwardly-rectifying channel, subfamily J, member 8)
- Nfam1 (Nfat activating molecule with ITAM motif 1)
- Cp (ceruloplasmin)
- Calml3 (calmodulin-like 3)
- Irgm1 (immunity-related GTPase family M member 1)
- Calm2 (calmodulin 2)
- Tmem38b (transmembrane protein 38B)
- Prkd1 (protein kinase D1)
- Nr5a2 (nuclear receptor subfamily 5, group A, member 2)
- Ppp3cc (protein phosphatase 3, catalytic subunit, gamma isoform)
- Dmd (dystrophin, muscular dystrophy)
- Camkk2 (calcium/calmodulin-dependent protein kinase kinase 2, beta)
- Slc9a1 (solute carrier family 9 (sodium/hydrogen exchanger), member 1)
- Atp1b1 (ATPase, Na+/K+ transporting, beta 1 polypeptide)
- Akap5 (A kinase anchor protein 5)
- Cacna1c (calcium channel, voltage-dependent, L type, alpha 1C subunit)
- Nfatc2 (nuclear factor of activated T cells, cytoplasmic, calcineurin dependent 2)
- Slc8a1 (solute carrier family 8 (sodium/calcium exchanger), member 1)
- Dyrk1a (dual-specificity tyrosine phosphorylation regulated kinase 1a)
- Ank2 (ankyrin 2, brain)
- Rrad (Ras-related associated with diabetes)
- Nfatc3 (nuclear factor of activated T cells, cytoplasmic, calcineurin dependent 3)
- Dmpk (dystrophia myotonica-protein kinase)
- Nfatc1 (nuclear factor of activated T cells, cytoplasmic, calcineurin dependent 1)
- Atp2a2 (ATPase, Ca++ transporting, cardiac muscle, slow twitch 2)
- Tmem38a (transmembrane protein 38A)

Identifier: GO:0019722
Synonyms: calcium ion signaling; calcium signaling; calcium signalling; calcium-mediated signalling
Parent terms: is a intracellular signaling cassette
Child terms with annotated genes: regulation of cardiac muscle contraction by calcium ion signaling (22); regulation of skeletal muscle contraction by calcium ion signaling (7); CAMKK-AMPK signaling cascade (9); calcineurin-mediated signaling (25)
